Phenotype: Pulmonary infiltrates
Species: Homo sapiens
Database: Human Phenotype Ontology gene annotations
Identifier: HP:0002113
Synonyms: Lung infiltrates; Pulmonic infiltration
Parent terms: is a Abnormal pulmonary thoracic imaging finding
Child terms with annotated genes: Diffuse reticular or finely nodular infiltrations (2)

Genes with this phenotype in their diseases (60):
- BACH2 (BACH transcriptional regulator 2): immunodeficiency 60 (OMIM:618394)
- BCL10 (BCL10 immune signaling adaptor): MALT lymphoma (ORPHA:52417, very frequent)
- BCL11A (BCL11 transcription factor A): Hereditary persistence of fetal hemoglobin-sickle cell disease syndrome (ORPHA:251380, occasional)
- BIRC3 (baculoviral IAP repeat containing 3): MALT lymphoma (ORPHA:52417, very frequent)
- BTNL2 (butyrophilin like 2): sarcoidosis, susceptibility to, 2 (OMIM:612387)
- C4A (complement C4A (Chido/Rodgers blood group)): Behçet disease (ORPHA:117, occasional)
- CASP10 (caspase 10): Autoimmune lymphoproliferative syndrome (ORPHA:3261, very rare)
- CAV1 (caveolin 1): Diffuse cutaneous systemic sclerosis (ORPHA:220393, very frequent)
- CCN2 (cellular communication network factor 2): Diffuse cutaneous systemic sclerosis (ORPHA:220393, very frequent)
- CCR1 (C-C motif chemokine receptor 1): Behçet disease (ORPHA:117, occasional)
- CCR6 (C-C motif chemokine receptor 6): Diffuse cutaneous systemic sclerosis (ORPHA:220393, very frequent)
- CTLA4 (cytotoxic T-lymphocyte associated protein 4): Granulomatosis with polyangiitis (ORPHA:900, very frequent)
- DCLRE1C (DNA cross-link repair 1C): Omenn syndrome (OMIM:603554, 1/1)
- DOCK2 (dedicator of cytokinesis 2): DOCK2 deficiency (OMIM:616433, 1/5)
- ERAP1 (endoplasmic reticulum aminopeptidase 1): Behçet disease (ORPHA:117, occasional)
- FAS (Fas cell surface death receptor): Autoimmune lymphoproliferative syndrome (ORPHA:3261, very rare); Behçet disease (ORPHA:117, occasional)
- FASLG (Fas ligand): Autoimmune lymphoproliferative syndrome (ORPHA:3261, very rare)
- FOXP1 (forkhead box P1): MALT lymphoma (ORPHA:52417, very frequent)
- GBA1 (glucosylceramidase beta 1): Gaucher disease type I (OMIM:230800, occasional)
- HBB (hemoglobin subunit beta): Hereditary persistence of fetal hemoglobin-sickle cell disease syndrome (ORPHA:251380, occasional)
- HBG1 (hemoglobin subunit gamma 1): Hereditary persistence of fetal hemoglobin-sickle cell disease syndrome (ORPHA:251380, occasional)
- HBG2 (hemoglobin subunit gamma 2): Hereditary persistence of fetal hemoglobin-sickle cell disease syndrome (ORPHA:251380, occasional)
- HLA-B (major histocompatibility complex, class I, B): Behçet disease (ORPHA:117, occasional)
- HLA-DPA1 (major histocompatibility complex, class II, DP alpha 1): Granulomatosis with polyangiitis (ORPHA:900, very frequent)
- HLA-DPB1 (major histocompatibility complex, class II, DP beta 1): Granulomatosis with polyangiitis (ORPHA:900, very frequent)
- HLA-DRB1 (major histocompatibility complex, class II, DR beta 1): sarcoidosis (OMIM:181000); Diffuse cutaneous systemic sclerosis (ORPHA:220393, very frequent)
- IFNGR1 (interferon gamma receptor 1): immunodeficiency 27A (OMIM:209950); Behçet disease (ORPHA:117, occasional)
- IGH (immunoglobulin heavy locus): MALT lymphoma (ORPHA:52417, very frequent)
- IL10 (interleukin 10): Behçet disease (ORPHA:117, occasional)
- IL12A (interleukin 12A): Behçet disease (ORPHA:117, occasional)
- IL12A-AS1 (IL12A antisense RNA 1): Behçet disease (ORPHA:117, occasional)
- IL23R (interleukin 23 receptor): Behçet disease (ORPHA:117, occasional)
- IL2RA (interleukin 2 receptor subunit alpha): immunodeficiency due to CD25 deficiency (OMIM:606367, 1/1)
- IRF5 (interferon regulatory factor 5): Diffuse cutaneous systemic sclerosis (ORPHA:220393, very frequent)
- KLF1 (KLF transcription factor 1): Hereditary persistence of fetal hemoglobin-sickle cell disease syndrome (ORPHA:251380, occasional)
- KLRC4 (killer cell lectin like receptor C4): Behçet disease (ORPHA:117, occasional)
- LPIN2 (lipin 2): Majeed syndrome (ORPHA:77297, occasional)
- MALT1 (MALT1 paracaspase): MALT lymphoma (ORPHA:52417, very frequent)
- MEFV (MEFV innate immunity regulator, pyrin): Behçet disease (ORPHA:117, occasional)
- MYD88 (MYD88 innate immune signal transduction adaptor): Waldenström macroglobulinemia (ORPHA:33226, occasional)
- NKX2-1 (NK2 homeobox 1): brain-lung-thyroid syndrome (OMIM:610978, 7/13)
- PDGFRA (platelet derived growth factor receptor alpha): hypereosinophilic syndrome (OMIM:607685)
- PRIM1 (DNA primase subunit 1): primordial dwarfism-immunodeficiency-lipodystrophy syndrome (OMIM:620005, 2/5)
- PRTN3 (proteinase 3): Granulomatosis with polyangiitis (ORPHA:900, very frequent)
- PTPN22 (protein tyrosine phosphatase non-receptor type 22): Granulomatosis with polyangiitis (ORPHA:900, very frequent)
- RAB27A (RAB27A, member RAS oncogene family): Griscelli syndrome type 2 (ORPHA:79477, occasional)
- RAG1 (recombination activating 1): Omenn syndrome (OMIM:603554, 1/1)
- RAG2 (recombination activating 2): Omenn syndrome (OMIM:603554, 1/1)
- SDHA (succinate dehydrogenase complex flavoprotein subunit A): Carney triad (ORPHA:139411, frequent)
- SDHB (succinate dehydrogenase complex iron sulfur subunit B): Carney triad (ORPHA:139411, frequent)
- SDHC (succinate dehydrogenase complex subunit C): Carney triad (ORPHA:139411, frequent)
- SFTPB (surfactant protein B): Neonatal acute respiratory distress syndrome due to SP-B deficiency (ORPHA:217563, frequent)
- SLC34A2 (solute carrier family 34 member 2): Pulmonary alveolar microlithiasis (ORPHA:60025, occasional)
- SLC41A1 (solute carrier family 41 member 1): nephronophthisis-like nephropathy 2 (OMIM:619468, 2/2)
- STAT4 (signal transducer and activator of transcription 4): Behçet disease (ORPHA:117, occasional)
- TLR4 (toll like receptor 4): Behçet disease (ORPHA:117, occasional)
- TSC1 (TSC complex subunit 1): Lymphangioleiomyomatosis (ORPHA:538, very frequent)
- TSC2 (TSC complex subunit 2): Lymphangioleiomyomatosis (ORPHA:538, very frequent)
- UBA1 (ubiquitin like modifier activating enzyme 1): VEXAS syndrome (OMIM:301054, 18/25)
- UBAC2 (UBA domain containing 2): Behçet disease (ORPHA:117, occasional)

Further genes annotated to more specific terms (2):
- ASAH1 (N-acylsphingosine amidohydrolase 1)
- SMPD1 (sphingomyelin phosphodiesterase 1)
